Organism: Mus musculus
Source: Enrichr library Allen Brain Atlas
Set type: genes expressed above or below the brain average in a brain structure
Resource: http://www.brain-map.org/

Up-regulated or higher (301):
Mrps11, C12ORF65, Vpreb3, Cimip2b, Psmg2, Slc45a3, Dbx1, Pon3, Anln, Ehhadh, Pus7l, Sun2, Sgpp2, Gpr37, Ppil3, M6pr, Prr18, Ccdc121, Trpv2, Antkmt, Ccdc61, Slc27a3, Traf5, Kctd9, Mthfsd,
Pink1, Dennd2b, Nlrp6, Tff3, Plac1, Ccdc124, Optn, Kctd19, Gphn, Ninl, Mto1, Agpat3, Eral1, Art3, Or2b11, ZNF408, Sdcbp, Zfp143, Ptpn7, Gpatch3, Ikbip, Efr3a, Pcp2, Rbp7, Rida,
Tonsl, Cthrc1, Yars1, Frs3, Pdgfrl, Mrgprx2, Myh7, Tomm34, Scrib, Tbx15, Atp8b1, Fam124b, Plekhg3, Oxr1, Pnpla1, Crtac1, Calhm4, Dgkq, Nefh, Clic6, Hrh1, ZNF449, Anxa5, Hapln2, Srfbp1,
Rnf152, Snx20, Fa2h, Bcl10, Sptlc2, Rassf4, Tmem19, Dynlt4, Ankrd28, Rbm27, Micos10, Anxa4, Pklr, Fgfr2, Mrap2, Kif5c, F10, Iqgap1, Elavl2, Stk39, Ddt, Frrs1, Wnk1, Eif2b5, C1ORF100,
Stk3, Mapk15, Tbrg4, Lrrc69, Emd, Itpkc, Gjb1, Foxa2, Adamdec1, Asb9, C1ql4, Slc36a1, Hs3st3a1, Sipa1l2, Myom3, Ankib1, Pdcd2, Pcdha3, Tdrkh, Lcat, Otor, Esyt1, Ceacam1, Acrbp, Nox1,
Mtus2, Tmprss12, Rab30, Pask, Ugt8a, Impg1, Spice1, Stard10, Hif1an, Tal2, Nt5c1b, TAS2R7, T, Slc38a4, Fam13c, Pgf, Ucn, Trim17, Peds1, Trim36, Snph, Or56a3, Kdm2b, Ptpn18, Ift122,
Lctl, Hoxb13, Nme5, Slc4a2, Atg3, Atpaf1, Cdca7, Fez2, Cby3, Dnajb14, Upf2, Elovl1, Pepd, Whamm, Snrnp35, Pex14, Bloc1s1, Grm8, Dtd1, Ppp1r3f, Pdlim2, Rasgrp3, Ap3s2, Commd8, Cstb,
Glrx5, Tomm22, Mkks, Ddx47, Cdkn2b, S100b, Pip, Tsfm, Vsnl1, Vps33b, Gpha2, Snx22, Snx6, Adipor2, Ermp1, Tph2, Dnaaf10, Osbpl5, Gatc, Ca13, Cnmd, Scara5, Bap1, Dguok, Stab2,
Vma12, Fbxo31, Nacc2, Arl4c, Irx4, Vwce, Corin, Naa50, Dap, Pars2, Glb1l3, Tgif1, Hexim2, Smad9, Otp, Afg2a, Ncoa4, Zbtb5, Cdh23, Slc22a5, Pirb, Pabpc5, Dll1, Sema3e, Mc3r,
Ccdc51, Togaram2, Mkrn2, Zfp217, Yars2, Nap1l4, Pbld1, Plin3, Snapin, Kif26a, Taf4, Nhp2, Aldh9a1, Entpd2, Hectd3, Cdan1, Ubxn8, Rnf166, Mmaa, Coasy, Rnf128, Vsx2, Tcirg1, Prmt3, Chsy1,
Rnf13, Ankrd55, Usp50, Fnip2, Nt5e, Atpsckmt, Tll1, Abcc2, Daam2, Msto1, Iqcj, Ube2v2, Trip13, CCT8L2, Ankrd35, Krt26, Spp1, Irx2, Wwp2, Lsm5, Rhov, Prr11, Ppil1, Cygb, Zfp36,
Slurp1, H1f8, Pym1, Pknox1, Rnf135, C2cd2, Polr1c, Ttc21a, Nde1, Glcci1, KIAA0586, Maob, Armcx6, Rara, Vasp, Dcp2, Washc3, Hecw1, Cnst, Cnr2, Fgf2, Rln3, Sat1, Slc36a4, Or52d1,
Klk7

Down-regulated or lower (300):
P2rx1, Sh3tc2, Lin54, Tmem8b, Lysmd4, Ndc80, Pck2, Sil1, Kiss1, INS, Narf, Sgms2, Acss1, Camk1, C19ORF67, Tmem202, Gal3st3, Il20, Zscan5b, Gpr156, Morn4, C2ORF49, Tlr3, Nmu, Mc1r,
Cytip, Ghrl, Erbin, Mmp28, Cpne7, Cacna1g, Dpyd, Anxa10, Cldn19, Foxf2, MRGPRX4, Cabyr, Rybp, Tbpl2, Nr2e1, Rs1, Ercc8, Nudt6, Igfals, Casp6, Cdk1, Tdrd1, Prex1, Ror2, Tmem204,
Rxfp2, Fam185a, Ptges3l, Sh2d4b, Fgfbp1, Hpse2, Pcsk4, Cnbp, Ap2s1, 1700024G13Rik, Oas3, Fstl4, Terb1, Cpb1, C20ORF195, Doc2b, Slc10a1, Lrp5, Pcdhgb6, Mcub, Cnksr1, Tram1, Cbfb, Mpl, En2,
Tbc1d22b, Apobec4, Nr0b1, Unc5d, Marchf9, Etv4, Dnhd1, Sphk2, St8sia6, Nsmce4a, Bsnd, Eif4e3, Il18rap, Glmn, Celf3, Maoa, Zgpat, Xirp1, Gpr146, Adgrd1, Rp1l1, Amhr2, Stag3, Ap1s3, Zmat1,
Saxo2, Dlk2, Pdilt, Rsph6a, Septin12, Sh2d6, Cbr4, Prdm6, Nccrp1, Six6, Npas2, Tie1, Trrap, Kif11, Or10p1, Cd177, Ap4e1, Or5a1, Ddah1, Xrcc1, Prelid2, Foxc1, Otud6a, Efna2, Spata4,
Lrrc23, Fads2, Kcnk18, Stoml3, Klf15, Osmr, Tnfaip8, Grxcr1, Nek4, Rasal3, Phc3, Gkn2, Lrrc2, KIAA0825, Sarnp, Pik3r6, Krt15, Tnik, Trp53i11, Prkg2, B4galt4, Met, Gnai2, Mpp2, Arl13a,
Dennd10, Zdhhc2, Slc46a2, Ctsh, Rapsn, Prkcq, Cacna1s, Cntn5, Styk1, Lum, Fshr, Scgb1a1, DEFB116, Gpr15, Spdef, C17ORF97, Pheta2, Aebp1, C11ORF91, OR7C2, Zbtb12, Ptpro, Gal3st2, Enpp1, Calb1,
Haao, Bhlhe23, Lsm6, Exoc3l2, Phf13, Ripor2, Usp27x, Ero1b, Slc39a8, Or13j1, Fer1l5, Pcdhb12, Foxp4, Serp2, Thbs2, Terf2, Prg2, Ifit2, Cpsf4, Adsl, Ncf2, Rprm, Rbpms, Six3, Slc16a11,
Ikzf4, Sncaip, Pcdha4, Klhl10, C1ORF158, Npb, Gabpb1, Slc35f4, Nmur2, Unc13b, Eef2kmt, Ajap1, Ttc16, Cdh4, Gdpd2, Kcnk5, Gpr161, Zhx2, C6ORF165, Ppp1r27, Sypl2, Nudt13, Loxl4, Cd37, Sox14,
Slc13a2, Igsf9, Spata25, Tnfrsf13c, Pjvk, Or51b6, Plxnc1, Senp1, Shisa7, Lax1, ZNF286A, Lamb1, Nek11, Kmo, Ampd1, ZNF606, Stx3, Tmie, Amotl1, Rfx6, Cdh19, Tbccd1, Pigl, Pkd2, Mcoln2,
Ascl2, Pcdhgc3, Itm2c, Trim45, Dgkk, Sec14l3, Pawr, Vasn, Trps1, Acap3, Arpc1b, Ccnc, Hal, Osgep, Glod5, Six2, TAS2R10, Slc28a1, Pfas, SLCO1B3, Il7r, C19ORF68, Ticam1, Gda, Dsc3,
C6ORF15, P3h3, Eid2b, Rrm2, Spats2l, Cd300c, Ankrd45, Ecm2, AKR1C4, Tfr2, Mylip, Hoxd13, Zbtb37, Rfc5, Klk12, Tac1, Pcdhga4, Id4, Gnb4, Tns3, Cdca3, Pth, Mertk, Unk, Ccdc57

Set: r3 part of basomedial reticular formation
